Organism: Homo sapiens
Source: Enrichr library Rummagene kinases
Set type: gene sets mined from supplementary tables of open-access papers
Resource: https://rummagene.com/

Genes (27):
- SLAIN1 (SLAIN family member 1)
- GTF2I (general transcription factor IIi)
- DISP2 (dispatched RND transporter family member 2)
- TLCD3A (TLC domain containing 3A)
- CHRNA5 (cholinergic receptor nicotinic alpha 5 subunit)
- RAP1A (RAP1A, member of RAS oncogene family)
- LOXL4 (lysyl oxidase like 4)
- TMEM150C (transmembrane protein 150C)
- COL15A1 (collagen type XV alpha 1 chain)
- ZDHHC23 (zDHHC palmitoyltransferase 23)
- USP43 (ubiquitin specific peptidase 43)
- LRRN1 (leucine rich repeat neuronal 1)
- LRRTM4 (leucine rich repeat transmembrane neuronal 4)
- PHF2 (PHD finger protein 2)
- CCDC190 (coiled-coil domain containing 190)
- IL1A (interleukin 1 alpha)
- PRKD3 (protein kinase D3)
- OTOGL (otogelin like)
- ASPSCR1 (ASPSCR1 tether for SLC2A4, UBX domain containing)
- ZNF880 (zinc finger protein 880)
- RAB24 (RAB24, member RAS oncogene family)
- SMARCE1 (SWI/SNF related BAF chromatin remodeling complex subunit E1)
- SNX10 (sorting nexin 10)
- TRIT1 (tRNA isopentenyltransferase 1)
- TSC2 (TSC complex subunit 2)
- MAEL (maelstrom spermatogenic transposon silencer)
- VNN1 (vanin 1)

Gene list: PMC5485630-ijbsv13p0748s7.xls-Supplementary Table 7-Supplementary Table 7 PRKD3 Regulated Genes PRKD3
Study: PMC5485630
